GBP4
Homo sapiens, miEAA, NPInter mature

microRNAs (3):
- hsa-miR-323a-3p
- hsa-miR-619-3p
- hsa-miR-4284
